guanfacine hydrochloride
Homo sapiens, DSigDB

Evidence: ChEMBL activity

Targets (1):
- NFE2L2 (NFE2 like bZIP transcription factor 2): Potency 8199.5 nM
